Organism: Homo sapiens
Source: GTRD 20.06 (part 1 of 6)
Method: at least one ChIP-seq meta-cluster of the factor in the promoter, -1000 to +100 bp from the transcription start site

Bound genes (16948):
5S_rRNA, A1BG, A1BG-AS1, A2M, A2M-AS1, A3GALT2, AAAS, AACS, AADACL3, AADACP1, AAGAB, AAK1, AAMDC, AAMP, AANAT, AAR2, AARS1, AARS2, AARSD1, AASDHPPT, AASS, AATBC, AATF, ABAT, ABCA12,
ABCA15P, ABCA17P, ABCA2, ABCA3, ABCA4, ABCA5, ABCA6, ABCA7, ABCA8, ABCB10, ABCB6, ABCB8, ABCB9, ABCC1, ABCC10, ABCC11, ABCC12, ABCC3, ABCC5, ABCC5-AS1, ABCC8, ABCD2, ABCE1, ABCF1, ABCF3,
ABCG1, ABHD10, ABHD11, ABHD12, ABHD13, ABHD14A, ABHD16A, ABHD16B, ABHD18, ABHD2, ABHD5, ABHD6, ABHD8, ABI1, ABI3BP, ABL1, ABL2, ABLIM1, ABLIM2, ABR, ABRAXAS1, ABRAXAS2, ABT1, ABTB1, ABTB2,
AC000035.1, AC000120.1, AC000403.1, AC001226.1, AC002091.1, AC002101.1, AC002128.1, AC002128.2, AC002310.2, AC002310.4, AC002401.1, AC002456.1, AC002472.1, AC002558.2, AC003009.1, AC003043.1, AC003102.1, AC003682.1, AC003982.1, AC003991.1, AC003992.1, AC004053.1, AC004156.1, AC004160.1, AC004233.2,
AC004233.3, AC004466.1, AC004466.2, AC004471.2, AC004494.1, AC004522.3, AC004584.1, AC004754.1, AC004771.3, AC004771.4, AC004854.2, AC004870.4, AC004882.2, AC004943.1, AC005005.3, AC005019.2, AC005104.1, AC005197.1, AC005224.1, AC005225.3, AC005307.1, AC005324.2, AC005332.4, AC005342.1, AC005342.2,
AC005381.1, AC005392.1, AC005392.3, AC005394.1, AC005479.2, AC005480.1, AC005522.1, AC005523.1, AC005523.2, AC005537.1, AC005540.1, AC005544.1, AC005544.2, AC005546.1, AC005562.1, AC005616.1, AC005625.1, AC005703.4, AC005722.4, AC005726.3, AC005736.2, AC005740.4, AC005753.1, AC005757.1, AC005759.1,
AC005776.2, AC005786.2, AC005828.4, AC005899.6, AC005912.2, AC005920.1, AC005920.3, AC005920.4, AC005944.1, AC006027.1, AC006033.2, AC006111.1, AC006111.2, AC006115.1, AC006141.1, AC006148.1, AC006159.1, AC006205.1, AC006213.4, AC006238.1, AC006249.1, AC006299.1, AC006441.3, AC006441.4, AC006449.6,
AC006460.1, AC006483.2, AC006504.7, AC006538.3, AC006547.3, AC006581.1, AC006960.2, AC006974.2, AC007014.2, AC007064.2, AC007100.1, AC007126.1, AC007272.1, AC007326.2, AC007384.1, AC007463.1, AC007495.1, AC007513.1, AC007556.1, AC007557.3, AC007566.1, AC007601.2, AC007656.2, AC007687.1, AC007728.3,
AC007731.3, AC007787.1, AC007823.1, AC007881.2, AC007881.3, AC007996.1, AC008060.2, AC008060.4, AC008121.3, AC008438.2, AC008443.4, AC008494.2, AC008555.3, AC008572.1, AC008655.1, AC008655.2, AC008686.1, AC008687.2, AC008700.1, AC008731.1, AC008735.2, AC008738.1, AC008758.2, AC008761.2, AC008763.1,
AC008764.5, AC008764.7, AC008770.3, AC008799.2, AC008852.1, AC008870.3, AC008878.4, AC008895.1, AC008897.2, AC009041.1, AC009055.2, AC009065.6, AC009086.2, AC009088.1, AC009093.2, AC009097.3, AC009107.1, AC009108.3, AC009113.2, AC009119.2, AC009120.2, AC009126.1, AC009127.1, AC009133.2, AC009133.4,
AC009148.1, AC009154.1, AC009229.1, AC009271.1, AC009309.1, AC009403.2, AC009495.2, AC009495.3, AC009509.2, AC009560.1, AC009570.1, AC009630.2, AC009654.1, AC009686.2, AC009716.1, AC009950.1, AC009951.5, AC009955.3, AC009955.4, AC009961.1, AC009988.1, AC009996.1, AC010175.1, AC010198.1, AC010201.2,
AC010271.2, AC010280.1, AC010319.3, AC010319.5, AC010325.2, AC010327.5, AC010333.3, AC010335.1, AC010336.1, AC010336.3, AC010422.2, AC010503.1, AC010503.2, AC010504.1, AC010519.1, AC010525.1, AC010531.7, AC010542.4, AC010551.1, AC010595.1, AC010654.1, AC010680.2, AC010737.1, AC010761.2, AC010761.5,
AC010761.6, AC010768.4, AC010776.3, AC010883.1, AC010907.2, AC010913.1, AC010980.1, AC010997.2, AC010997.3, AC011257.1, AC011363.1, AC011369.1, AC011445.2, AC011455.1, AC011456.1, AC011461.1, AC011466.1, AC011473.1, AC011495.3, AC011498.3, AC011511.3, AC011731.1, AC011747.2, AC011815.1, AC011816.2,
AC011897.1, AC012055.2, AC012081.1, AC012181.1, AC012181.2, AC012313.5, AC012313.7, AC012313.9, AC012368.1, AC012451.1, AC012456.2, AC012467.1, AC012501.2, AC012511.1, AC012531.1, AC012615.1, AC012640.3, AC012645.2, AC013391.2, AC013394.1, AC013564.1, AC013565.3, AC013726.1, AC015726.1, AC015795.1,
AC015802.4, AC015813.1, AC015813.4, AC015819.2, AC015849.2, AC015908.3, AC015912.3, AC015936.2, AC016027.1, AC016257.1, AC016405.2, AC016526.4, AC016586.1, AC016700.3, AC016738.1, AC016773.1, AC016831.1, AC016831.6, AC016876.3, AC016933.1, AC017002.5, AC017100.1, AC017104.1, AC017104.3, AC017116.1,
AC018495.1, AC018511.1, AC018511.2, AC018521.4, AC018645.3, AC018653.1, AC018653.3, AC018680.1, AC018685.2, AC018695.4, AC018761.4, AC018766.1, AC018926.2, AC019118.2, AC019130.1, AC019131.1, AC019131.2, AC019197.1, AC019209.1, AC019211.1, AC019254.1, AC019254.2, AC019257.2, AC020558.2, AC020634.2,
AC020910.5, AC020913.3, AC020915.1, AC020922.4, AC020978.1, AC020978.4, AC020978.5, AC021016.3, AC021188.1, AC021491.1, AC021491.3, AC021534.1, AC021549.1, AC021594.2, AC021678.2, AC022001.3, AC022007.1, AC022098.4, AC022113.1, AC022146.2, AC022150.2, AC022154.1, AC022167.2, AC022182.1, AC022201.2,
AC022447.2, AC022447.6, AC022447.7, AC022509.4, AC022726.2, AC022730.3, AC022778.1, AC022784.3, AC022874.1, AC022893.1, AC022916.4, AC022966.1, AC023051.1, AC023137.1, AC023300.1, AC023310.4, AC023347.1, AC023403.1, AC023509.3, AC023632.5, AC023669.1, AC023794.6, AC023813.1, AC023830.2, AC023830.3,
AC024132.1, AC024560.1, AC024560.3, AC024575.1, AC024592.1, AC024610.2, AC024619.2, AC024884.2, AC024909.1, AC025031.4, AC025165.4, AC025183.3, AC025259.1, AC025271.3, AC025271.4, AC025280.1, AC025287.2, AC025437.4, AC025465.3, AC025539.1, AC025576.1, AC025752.1, AC025754.1, AC025766.1, AC026191.1,
AC026202.2, AC026202.3, AC026367.2, AC026367.3, AC026369.2, AC026461.3, AC026495.1, AC026726.1, AC026787.1, AC026954.3, AC027088.2, AC027228.2, AC027287.2, AC027288.1, AC027307.3, AC027451.1, AC027514.2, AC027601.3, AC027601.4, AC027607.1, AC027644.3, AC027682.2, AC027682.3, AC027682.4, AC027801.3,
AC034102.3, AC034102.7, AC034187.1, AC034238.2, AC037459.2, AC037487.2, AC040169.3, AC040170.1, AC040914.1, AC040963.1, AC044802.2, AC048341.2, AC048382.6, AC048387.1, AC051619.4, AC051619.7, AC055716.3, AC055717.2, AC061975.4, AC064801.1, AC064805.1, AC064807.3, AC064836.3, AC067750.1, AC067930.3,
AC068014.1, AC068189.1, AC068205.2, AC068389.2, AC068418.1, AC068643.1, AC068675.1, AC068724.1, AC068768.1, AC068790.4, AC068790.6, AC068831.6, AC068987.1, AC068987.2, AC069185.1, AC069213.1, AC069287.2, AC069366.2, AC072062.1, AC073046.1, AC073263.2, AC073314.1, AC073389.1, AC073487.1, AC073508.3,
AC073655.1, AC073657.1, AC073896.4, AC073912.2, AC073957.1, AC074011.1, AC074032.1, AC074050.2, AC074050.4, AC074183.1, AC074286.1, AC074327.1, AC078778.1, AC078814.1, AC078846.1, AC079031.1, AC079075.1, AC079171.1, AC079305.1, AC079305.3, AC079313.2, AC079336.1, AC079336.4, AC079766.1, AC080075.1,
AC080078.1, AC083806.3, AC083880.1, AC083900.1, AC084018.1, AC084018.2, AC084082.1, AC084125.1, AC084125.4, AC084346.1, AC084706.1, AC084781.1, AC084824.3, AC084864.1, AC084871.1, AC087045.2, AC087164.1, AC087235.2, AC087276.2, AC087280.2, AC087284.1, AC087289.2, AC087289.5, AC087292.1, AC087500.2,
AC087501.3, AC087588.2, AC089999.1, AC089999.2, AC090044.1, AC090115.1, AC090186.1, AC090193.1, AC090206.1, AC090246.1, AC090340.1, AC090360.1, AC090506.1, AC090510.2, AC090519.2, AC090527.3, AC090589.3, AC090607.5, AC090617.1, AC090630.1, AC090679.2, AC090826.2, AC090844.2, AC090912.1, AC090948.1,
AC090970.2, AC091045.1, AC091132.2, AC091167.5, AC091182.2, AC091271.1, AC091493.1, AC091729.2, AC091820.2, AC092068.1, AC092068.3, AC092111.1, AC092117.1, AC092120.1, AC092130.1, AC092155.1, AC092336.1, AC092354.1, AC092611.2, AC092611.3, AC092620.2, AC092634.4, AC092675.1, AC092720.1, AC092800.1,
AC092803.1, AC092810.3, AC092920.1, AC092925.1, AC092944.1, AC092958.2, AC093074.1, AC093249.2, AC093281.1, AC093424.1, AC093503.1, AC093503.2, AC093512.1, AC093585.1, AC093620.1, AC093642.1, AC093732.1, AC093766.1, AC093788.1, AC093904.1, AC093904.4, AC093915.1, AC095057.2, AC096642.1, AC096734.1,
AC096772.1, AC097713.1, AC098484.2, AC098934.4, AC099329.2, AC099343.2, AC099508.1, AC099508.2, AC099524.1, AC099541.1, AC099681.3, AC099684.3, AC099786.1, AC100778.3, AC100786.2, AC100791.2, AC100791.3, AC100793.2, AC100793.4, AC100810.3, AC100830.2, AC100835.1, AC100863.1, AC103591.3, AC103691.2,
AC103724.3, AC103764.1, AC103858.1, AC103952.1, AC104002.3, AC104036.1, AC104083.1, AC104123.1, AC104151.1, AC104184.1, AC104187.1, AC104365.3, AC104411.1, AC104521.1, AC104532.2, AC104564.4, AC104640.1, AC104662.2, AC104667.1, AC104794.2, AC104964.3, AC105105.1, AC105105.2, AC105105.3, AC105219.2,
AC105265.3, AC105265.4, AC105275.1, AC105339.3, AC106028.2, AC106028.5, AC106782.5, AC106795.2, AC106795.3, AC106820.4, AC106875.2, AC106900.1, AC107294.3, AC107375.1, AC107892.1, AC107905.1, AC108002.1, AC108058.1, AC108097.1, AC108134.3, AC108142.1, AC108673.3, AC108693.2, AC108868.1, AC109322.1,
AC109462.1, AC109597.2, AC109992.2, AC110058.1, AC110769.2, AC112219.1, AC112219.2, AC112220.2, AC112236.2, AC112503.1, AC114271.1, AC114489.1, AC114730.1, AC114730.2, AC114737.1, AC114760.2, AC114781.2, AC114803.1, AC114956.1, AC114956.3, AC116036.2, AC116348.1, AC116456.1, AC117386.2, AC117394.2,
AC118553.1, AC118754.2, AC119396.1, AC119403.1, AC120042.1, AC120498.10, AC121247.1, AC121338.2, AC121761.2, AC122129.2, AC122688.2, AC123595.1, AC123595.2, AC124057.1, AC124066.1, AC124067.1, AC124319.2, AC124861.1, AC125494.1, AC125494.2, AC125603.1, AC125603.3, AC126696.1, AC126773.3, AC127002.2,
AC127024.2, AC127496.4, AC127496.5, AC127521.1, AC127537.1, AC128709.1, AC129492.2, AC129510.1, AC130371.1, AC130371.2, AC131159.2, AC131212.1, AC131254.2, AC131934.1, AC131956.2, AC132872.1, AC132938.2, AC133540.1, AC133550.3, AC133552.5, AC133961.1, AC134043.2, AC134312.6, AC134349.1, AC134682.1,
AC134772.1, AC135048.3, AC135050.5, AC135178.4, AC135507.1, AC135782.3, AC136475.3, AC136475.4, AC136475.5, AC136475.7, AC136475.9, AC136628.4, AC137590.1, AC137590.2, AC137630.3, AC137630.4, AC137894.1, AC137936.1, AC138028.5, AC138028.6, AC138057.1, AC138207.1, AC138207.4, AC138466.3, AC138811.1,
AC138932.5, AC138956.2, AC139100.1, AC139149.1, AC139491.3, AC139530.1, AC139530.3, AC139795.2, AC142472.1, AC144450.1, AC145207.1, AC145207.2, AC145207.7, AC145285.2, AC145285.3, AC147651.3, AC211433.2, AC211476.2, AC232271.1, AC233976.1, AC233992.3, AC239868.3, AC242426.2, AC242426.3, AC243585.2,
AC243829.1, AC244197.2, AC244453.2, AC245014.3, AC245036.5, AC245052.7, AC245060.5, AC245128.3, AC245140.2, AC245187.2, AC245427.1, AC245519.1, AC245884.1, AC245884.8, AC246787.2, AC253536.3, ACAA1, ACAA2, ACACB, ACAD10, ACAD8, ACAD9, ACADSB, ACADVL, ACAP1,
ACAP2, ACAP3, ACBD3, ACBD4, ACBD5, ACBD7, ACCS, ACD, ACE, ACER1, ACER2, ACHE, ACIN1, ACKR2, ACKR5, ACO1, ACO2, ACOD1, ACOT11, ACOT13, ACOT2, ACOT7, ACOT8, ACOT9, ACOX2,
ACOX3, ACP1, ACP2, ACP3, ACP5, ACRBP, ACSBG1, ACSBG2, ACSF2, ACSF3, ACSL1, ACSL3, ACSL5, ACSL6, ACSL6-AS1, ACSM1, ACSM3, ACSM5, ACSS1, ACSS2, ACSS3, ACTA2, ACTB, ACTG1, ACTG1P24,
ACTG2, ACTL8, ACTL9, ACTMAP, ACTN1, ACTN3, ACTN4, ACTR10, ACTR1A, ACTR1B, ACTR3, ACTR3C, ACTR6, ACVR1, ACVR1B, ACVR1C, ACVR2B-AS1, ACVRL1, ACY1, ACY3, ACYP1, ACYP2, AD000671.3, ADA2, ADAD2,
ADAD2-AS1, ADAM10, ADAM11, ADAM15, ADAM17, ADAM19, ADAM1B, ADAM22, ADAM28, ADAM32, ADAM33, ADAM5, ADAM6, ADAM8, ADAMTS1, ADAMTS10, ADAMTS13, ADAMTS14, ADAMTS18, ADAMTS6, ADAMTS7, ADAMTS7P3, ADAMTS7P4, ADAMTSL2, ADAMTSL4,
ADAMTSL4-AS2, ADAMTSL5, ADAP1, ADAP2, ADAR, ADARB1, ADARB2, ADARB2-AS1, ADAT1, ADAT2, ADAT3, ADCK1, ADCK2, ADCK5, ADCY1, ADCY10P1, ADCY2, ADCY3, ADCY4, ADCY5, ADCY6, ADCY7, ADCY9, ADCYAP1, ADD1,
ADD3, ADGRA2, ADGRB1, ADGRB2, ADGRB3, ADGRD1, ADGRD2, ADGRE2, ADGRE3, ADGRE5, ADGRF3, ADGRF5P1, ADGRG1, ADGRG5, ADGRG7, ADGRL1, ADGRL1-AS1, ADGRL2, ADGRV1, ADI1, ADIPOR2, ADISSP, ADK, ADM5, ADNP,
ADNP2, ADO, ADORA1, ADORA2A, ADORA2B, ADORA3, ADPGK, ADPRHL1, ADPRM, ADPRS, ADRM1, ADSL, ADSS1, ADSS2, ADTRP, AEBP1, AEBP2, AF001548.1, AF064858.3, AF099810.1, AF111167.1, AF111169.2, AF127936.1, AF129408.1, AF131215.2,
AF181450.1, AF213884.3, AFAP1, AFAP1-AS1, AFAP1L2, AFF1, AFF3, AFF4, AFF4-DT, AFG1L, AFG2A, AFG3L1P, AFG3L2, AFMID, AFP, AFTPH, AGAP2, AGAP3, AGAP4, AGAP6, AGBL4-AS1, AGFG1, AGFG2, AGGF1, AGK,
AGK-DT, AGL, AGO1, AGO2, AGO3, AGPAT1, AGPAT2, AGPAT3, AGPAT5, AGPS, AGRN, AGTPBP1, AGTR1, AGXT, AHCTF1, AHCY, AHCYL2, AHDC1, AHI1, AHNAK, AHRR, AHSA2P, AIF1, AIF1L, AIFM1,
AIFM2, AIFM3, AIM2, AIMP2, AIRIM, AJ003147.2, AJ006995.1, AJ009632.2, AJAP1, AJUBA, AK2, AK4, AK6, AK7, AK9, AKAP1, AKAP1-DT, AKAP10, AKAP11, AKAP13, AKAP17A, AKAP19, AKAP2, AKAP3, AKAP5,
AKAP7, AKAP8, AKAP8L, AKAP9, AKIP1, AKIRIN1, AKIRIN2, AKNA, AKR1A1, AKR1B1, AKR1B15, AKR1D1, AKT1, AKT1S1, AKT2, AKT3, AKTIP, AL008635.1, AL008638.1, AL008718.2, AL009181.1, AL020996.1, AL021393.1, AL021578.1, AL021707.3,
AL021707.5, AL021878.2, AL022313.2, AL022323.2, AL022323.3, AL022328.3, AL022334.2, AL023806.1, AL024474.2, AL031056.1, AL031186.1, AL031432.3, AL031600.2, AL031651.2, AL031663.3, AL031665.2, AL031668.1, AL031710.2, AL031733.2, AL031848.1, AL031848.2, AL031963.1, AL033384.2, AL033528.2, AL034428.1,
AL034548.1, AL035420.3, AL035701.1, AL049569.1, AL049597.2, AL049612.1, AL049629.1, AL049651.2, AL049796.1, AL049812.2, AL049833.1, AL049836.2, AL049840.3, AL049840.5, AL078605.1, AL078645.1, AL080251.1, AL080276.2, AL096814.1, AL109811.4, AL109945.1, AL109954.1, AL117328.2, AL117336.1, AL117382.2,
AL118558.3, AL121845.4, AL121890.3, AL121890.4, AL121892.1, AL121904.1, AL121917.2, AL121944.1, AL121985.1, AL132655.3, AL132712.1, AL132712.2, AL132765.2, AL132796.2, AL132801.1, AL132857.1, AL133163.2, AL133240.1, AL133245.1, AL133299.1, AL133304.3, AL133343.1, AL133353.1, AL133396.2, AL133520.1,
AL135818.1, AL135905.1, AL135908.1, AL135923.1, AL136038.2, AL136131.2, AL136181.1, AL136221.1, AL136295.7, AL136361.1, AL136982.3, AL137009.1, AL137060.3, AL137230.1, AL137779.1, AL137796.1, AL137798.1, AL137802.2, AL137856.1, AL138762.1, AL138812.1, AL138820.1, AL138831.2, AL138885.2, AL138899.1,
AL138963.4, AL139023.1, AL139035.1, AL139099.4, AL139193.1, AL139246.4, AL139246.5, AL139317.3, AL139384.2, AL139412.1, AL139807.1, AL157392.3, AL157392.4, AL157392.5, AL157400.5, AL157414.1, AL157786.1, AL157817.1, AL157871.2, AL157884.2, AL158055.1, AL158071.4, AL158817.1, AL158832.1, AL158835.2,
AL159169.2, AL159169.3, AL160006.1, AL160291.1, AL160313.1, AL161421.1, AL161729.1, AL161729.2, AL161729.3, AL161756.1, AL161757.2, AL161772.1, AL161896.1, AL161909.2, AL161937.1, AL162311.3, AL162390.1, AL162391.1, AL162408.1, AL162412.1, AL162591.2, AL162595.2, AL163953.1, AL163974.1, AL352977.2,
AL353052.2, AL353593.1, AL353615.1, AL353699.1, AL353708.1, AL353708.3, AL353997.2, AL354707.1, AL354726.1, AL354733.2, AL354813.1, AL354821.1, AL354892.1, AL354919.1, AL355001.2, AL355075.3, AL355076.2, AL355095.1, AL355297.2, AL355300.1, AL355303.1, AL355306.2, AL355472.2, AL355482.1, AL355483.1,
AL355581.1, AL355834.1, AL356017.1, AL356488.2, AL357033.3, AL357054.4, AL357078.1, AL357833.1, AL358215.2, AL358393.1, AL358781.1, AL358790.1, AL358876.2, AL358933.1, AL359081.1, AL359182.1, AL359317.1, AL359397.1, AL359710.1, AL359745.1, AL359878.1, AL359915.1, AL360012.1, AL360169.2, AL360181.1,
AL360267.1, AL360268.1, AL365205.4, AL365295.1, AL365330.1, AL365356.1, AL365356.3, AL365356.4, AL365436.2, AL390195.1, AL390719.2, AL390760.1, AL390816.1, AL390816.2, AL391069.3, AL391095.3, AL391097.1, AL391261.4, AL391834.2, AL391863.2, AL391988.1, AL392046.1, AL392083.1, AL392086.1, AL442128.2,
AL445309.1, AL445493.3, AL445584.2, AL449266.1, AL449423.1, AL450263.1, AL450267.1, AL450306.1, AL450322.1, AL450344.3, AL450468.1, AL451042.1, AL451069.2, AL451085.1, AL451137.2, AL499627.1, AL512288.1, AL512604.3, AL512625.2, AL512652.1, AL512770.1, AL513211.1, AL513314.1, AL513324.1, AL513327.1,
AL513327.3, AL583722.2, AL583810.2, AL589923.1, AL590133.1, AL590438.1, AL590440.1, AL590483.1, AL590483.2, AL590714.1, AL590787.1, AL590822.2, AL590867.1, AL591030.1, AL592071.1, AL592078.1, AL592114.3, AL592146.1, AL592161.1, AL592431.1, AL592431.2, AL596094.1, AL596188.1, AL596451.1, AL606468.1,
AL606491.1, AL627171.1, AL645608.1, AL645608.5, AL645608.8, AL645924.1, AL645939.4, AL662844.3, AL662844.4, AL669970.2, AL671710.1, AL683807.2, AL691403.2, AL713965.1, AL731533.1, AL731577.1, AL732292.2, AL772155.1, AL773545.1, AL807752.2, AL844908.1, AL928654.2, ALAD, ALCAM, ALDH16A1,
ALDH1A2, ALDH1A3, ALDH1L1, ALDH1L1-AS1, ALDH1L2, ALDH3A1, ALDH3A2, ALDH3B1, ALDH3B2, ALDH5A1, ALDH6A1, ALDH7A1, ALDH8A1, ALDOA, ALDOC, ALG1, ALG10, ALG10B, ALG13, ALG14, ALG1L10P, ALG1L2, ALG1L9P, ALG2, ALG3,
ALG3P1, ALG5, ALG8, ALG9, ALK, ALKBH1, ALKBH2, ALKBH3-AS1, ALKBH4, ALKBH5, ALKBH6, ALLC, ALMS1, ALMS1P1, ALOX12B, ALOX5, ALOX5AP, ALOXE3, ALPP, ALS2, ALS2CL, ALYREF, AMBRA1, AMD1, AMDHD1,
AMDHD2, AMFR, AMIGO2, AMN, AMN1, AMN1-AS1, AMOTL2, AMPD2, AMPD3, AMPH, AMT, AMY2B, AMZ1, AMZ2P1, ANAPC1, ANAPC10, ANAPC11, ANAPC13, ANAPC16, ANAPC2, ANAPC5, ANAPC7, ANG, ANGEL1, ANGPT1,
ANGPTL1, ANGPTL2, ANGPTL6, ANK1, ANK2, ANK3, ANKDD1A, ANKEF1, ANKFY1, ANKH, ANKHD1, ANKHD1-DT, ANKHD1-EIF4EBP3, ANKIB1, ANKLE1, ANKLE2, ANKMY1, ANKMY2, ANKRA2, ANKRD10, ANKRD11, ANKRD12, ANKRD13A, ANKRD13B, ANKRD13D,
ANKRD17, ANKRD18B, ANKRD19P, ANKRD2, ANKRD20A5P, ANKRD23, ANKRD24, ANKRD26, ANKRD26P3, ANKRD26P4, ANKRD27, ANKRD28, ANKRD33B, ANKRD35, ANKRD36, ANKRD36B, ANKRD36BP2, ANKRD36C, ANKRD37, ANKRD39, ANKRD40, ANKRD44, ANKRD46, ANKRD49, ANKRD52,
ANKRD53, ANKRD54, ANKRD55, ANKRD55-AS1, ANKRD6, ANKRD65, ANKS1A, ANKS1B, ANKS3, ANKS6, ANKUB1, ANKZF1, ANO1, ANO10, ANO2, ANO7, ANO8, ANO9, ANP32A, ANP32B, ANP32BP1, ANP32E, ANPEP, ANTKMT, ANTXR2,
ANXA1, ANXA11, ANXA2, ANXA2R, ANXA5, ANXA6, ANXA7, ANXA9, AOAH, AOC3, AOC4P, AOPEP, AOX1, AOX2P, AP000302.1, AP000317.1, AP000345.2, AP000350.5, AP000350.6, AP000424.2, AP000593.3, AP000721.2, AP000757.2, AP000769.2, AP000781.1,
AP000786.1, AP000808.1, AP000842.1, AP000892.3, AP000894.4, AP000915.1, AP000941.1, AP000944.1, AP001046.1, AP001056.1, AP001062.1, AP001062.2, AP001062.3, AP001094.1, AP001099.1, AP001107.2, AP001107.3, AP001107.4, AP001107.5, AP001109.1, AP001120.1, AP001160.2, AP001160.3, AP001172.2, AP001178.1,
AP001180.2, AP001189.5, AP001266.1, AP001266.2, AP001267.1, AP001267.4, AP001412.1, AP001432.1, AP001437.1, AP001442.1, AP001453.1, AP001469.1, AP001476.3, AP001619.1, AP001628.1, AP001893.1, AP001893.3, AP001922.3, AP001922.6, AP001972.4, AP002340.1, AP002358.1, AP002414.5, AP002505.1, AP002518.2,
AP002807.1, AP003031.1, AP003068.1, AP003119.1, AP003170.4, AP003174.1, AP003306.2, AP003354.2, AP003419.2, AP003419.3, AP003717.1, AP004550.1, AP005202.1, AP005329.3, AP005482.2, AP006621.1, AP1B1, AP1B1P2, AP1G1, AP1G2, AP1M1, AP1S3, AP2A1, AP2A2, AP2B1,
AP2S1, AP3B1, AP3B2, AP3D1, AP3M1, AP3M2, AP3S1, AP3S2, AP4B1, AP4E1, AP4M1, AP4S1, AP5B1, AP5M1, AP5S1, AP5Z1, APAF1, APBA1, APBA2, APBA3, APBB1, APBB1IP, APBB2, APBB3, APC,
APC2, APCDD1, APCDD1L, APEH, APELA, APEX1, APEX2, APH1A, API5, APIP, APLP1, APMAP, APOBEC3B-AS1, APOBEC3F, APOBEC3G, APOBEC3H, APOBR, APOC2, APOD, APOL2, APOL3, APOLD1, APOLTP, APOO, APOOL,
APP, APP-DT, APPL1, APPL2, APRT, APTX, AQP1, AQP12A, AQP12B, AQP3, AQP5, AQP5-AS1, AQP8, AQR, ARAF, ARAP1, ARAP2, ARAP2-AS1, ARB2A, AREG, AREL1, ARF1, ARF3, ARF6, ARFGAP1,
ARFGAP3, ARFGEF2, ARFIP1, ARFIP2, ARFRP1, ARGLU1, ARHGAP1, ARHGAP10, ARHGAP11A, ARHGAP11B-DT, ARHGAP15, ARHGAP19-SLIT1, ARHGAP21, ARHGAP22, ARHGAP23, ARHGAP24, ARHGAP25, ARHGAP26, ARHGAP27, ARHGAP30, ARHGAP31, ARHGAP31-AS1, ARHGAP33, ARHGAP35, ARHGAP39,
ARHGAP4, ARHGAP44, ARHGAP45, ARHGAP5, ARHGAP6, ARHGAP8, ARHGAP9, ARHGDIA, ARHGDIB, ARHGDIG, ARHGEF1, ARHGEF10, ARHGEF10L, ARHGEF16, ARHGEF17, ARHGEF18, ARHGEF2, ARHGEF2-AS1, ARHGEF2-AS2, ARHGEF3, ARHGEF37, ARHGEF38, ARHGEF39, ARHGEF4, ARHGEF4-AS1,
ARHGEF40, ARHGEF6, ARHGEF7, ARID1A, ARID1B, ARID2, ARID3A, ARID3B, ARID4A, ARID4B, ARID5A, ARID5B, ARIH1, ARIH2, ARK2C, ARK2N, ARL1, ARL11, ARL14EP, ARL15, ARL16, ARL2, ARL2-SNX15, ARL2BP, ARL3,
ARL4A, ARL4C, ARL5A, ARL5C, ARL6IP1, ARL6IP4, ARL6IP5, ARL6IP6, ARL8A, ARL8B, ARMC1, ARMC10, ARMC2, ARMC5, ARMC6, ARMC7, ARMC8, ARMC9, ARMH1, ARMH3, ARMH4, ARNT, ARNT2, ARNT2-DT, ARPC1A,
ARPC1B, ARPC1BP1, ARPC2, ARPC3, ARPC5L, ARPIN, ARPIN-AP3S2, ARPP19, ARPP21, ARRB2, ARRDC1, ARRDC3, ARSA, ARSB, ARSG, ARSI, ART1, ARTN, ARV1, ARVCF, ASAH1, ASAP2, ASB13, ASB16, ASB16-AS1,
ASB2, ASB5, ASB6, ASB7, ASB8, ASCC1, ASCC2, ASCC3, ASF1A, ASF1B, ASH1L, ASH2L, ASH2LP3, ASIC1, ASIC4, ASIP, ASMER1, ASNS, ASNSD1, ASPG, ASPH, ASPM, ASPSCR1, ASRGL1, ASS1,
ASTL, ASTN2, ASXL1, ASXL2, ATAD2, ATAD2B, ATAD3A, ATAD3B, ATAD3C, ATAD5, ATAT1, ATE1, ATF1, ATF2, ATF3, ATF4, ATF5, ATF6, ATF6-DT, ATF7, ATF7-NPFF, ATF7IP, ATG101, ATG12, ATG13,
ATG16L1, ATG16L2, ATG2A, ATG4B, ATG4C, ATG4D, ATG5, ATG9A, ATG9B, ATIC, ATL1, ATL2, ATL3, ATM, ATMIN, ATN1, ATOH7, ATOH8, ATOSA, ATOSB, ATOX1, ATP10B, ATP10D, ATP11A, ATP11A-AS1,
ATP11B, ATP11C, ATP12A, ATP13A1, ATP13A2, ATP13A4, ATP1A1, ATP1A1-AS1, ATP1A3, ATP1A4, ATP1B1, ATP1B3, ATP23, ATP2A1, ATP2A1-AS1, ATP2A2, ATP2A3, ATP2B1, ATP2B2, ATP2B3, ATP2B4, ATP2C1, ATP2C2, ATP5F1A, ATP5F1B,
ATP5F1D, ATP5F1E, ATP5IF1, ATP5MC1, ATP5MC2, ATP5MC3, ATP5ME, ATP5MF, ATP5MF-PTCD1, ATP5MG, ATP5MGP3, ATP5MGP7, ATP5MJ, ATP5MK, ATP5PF, ATP5PO, ATP5POP1, ATP6AP2, ATP6V0A1, ATP6V0A2, ATP6V0A4, ATP6V0B, ATP6V0C, ATP6V0CP3, ATP6V0D1,
ATP6V0D1-DT, ATP6V0E2, ATP6V0E2-AS1, ATP6V1B1, ATP6V1C1, ATP6V1C2, ATP6V1D, ATP6V1E2, ATP6V1G1, ATP6V1G1P2, ATP6V1G1P5, ATP6V1G2, ATP6V1G2-DDX39B, ATP6V1H, ATP7A, ATP7B, ATP8A1, ATP8B1-AS1, ATP8B2, ATP8B3, ATP8B4, ATP8B4-AS1, ATP8B5P, ATP9B, ATPAF1,
ATPAF2, ATR, ATRAID, ATRN, ATRNL1, ATXN10, ATXN1L, ATXN2, ATXN2-AS, ATXN2L, ATXN3, ATXN7, ATXN7L1, ATXN7L2, ATXN7L3, ATXN7L3B, AUH, AUP1, AURKA, AURKAIP1, AURKC, AUTS2, AVEN, AVIL, AVL9,
AVP, AVPI1, AVPR1B, AVPR1B-DT, AXDND1, AXIN2, AXL, AZI2, AZIN1, AZIN2, AZU1, B2M, B3GALNT2, B3GALT2, B3GALT4, B3GALT9, B3GAT1, B3GAT1-DT, B3GAT3, B3GLCT, B3GNT3, B3GNT6, B3GNT7, B3GNT9, B4GALT1,
B4GALT2, B4GALT3, B4GALT4, B4GALT5, B4GALT6, B4GALT7, B4GAT1, B4GAT1-DT, B9D1, BABAM2, BACC1, BACE1, BACE2, BACH2, BAG3, BAG5, BAG6, BAHCC1, BAIAP2, BAIAP2-DT, BAIAP2L1, BAIAP3, BAK1, BAMBI, BANCR,
BANF1, BANK1, BANP, BARD1, BARHL1, BASP1, BATF, BAX, BAZ1A, BAZ1A-AS1, BAZ2A, BBC3, BBIP1, BBOF1, BBS1, BBS10, BBS12, BBS4, BBS9, BBX, BCAM, BCAN, BCAN-AS2, BCAR1, BCAR3,
BCAS3, BCAS4, BCAT1, BCAT2, BCCIP, BCDIN3D, BCDIN3D-AS1, BCHE, BCKDHA, BCKDHB, BCKDK, BCL10, BCL11A, BCL2, BCL2A1, BCL2L1, BCL2L1-AS1, BCL2L13, BCL3, BCL6, BCL6B, BCL7A, BCL7B, BCL7C, BCL9,
BCL9L, BCLAF1, BCOR, BCORL1, BCR, BCRP2, BCRP3, BCRP4, BCRP8, BCS1L, BDH1, BDKRB1, BDKRB2, BEAN1, BECN1, BEGAIN, BEND3, BEND6, BEST1, BEST2, BEST3, BEST4, BET1, BET1L, BFAR,
BFSP1, BFSP2, BGLAP, BHLHA15, BHLHE23, BHLHE40, BHLHE40-AS1, BHLHE41, BICD1, BICDL1, BICDL2, BICRA, BICRAL, BID, BIK, BIN1, BIN2, BIN3, BIRC2, BIRC3, BIRC6, BIRC7, BISPR, BIVM, BKGD,
BLACE, BLCAP, BLK, BLM, BLMH, BLOC1S1, BLOC1S2, BLOC1S4, BLOC1S5, BLOC1S5-TXNDC5, BLOC1S6, BLTP2, BLZF1, BMAL2-AS1, BMERB1, BMF, BMP1, BMP2K, BMP2K-DT, BMP4, BMP5, BMP7, BMP8A, BMP8B, BMPR1A,
BMPR1B, BMS1, BMS1P4, BMS1P4-AGAP5, BNIP1, BNIP2, BNIP3L, BNIP3P11, BNIP3P15, BNIP3P18, BNIP3P19, BOD1, BOD1L1, BOLA1, BOLL, BOP1, BORA, BORCS5, BORCS6, BORCS7, BORCS8, BPGM, BPHL, BPI, BPIFA1,
BPIFA2, BPNT1, BPTF, BRAP, BRAT1, BRCA2, BRD2, BRD3, BRD3OS, BRD4, BRD9, BRF1, BRF2, BRI3, BRI3BP, BRICD5, BRIP1, BRIX1, BRK1, BRME1, BRMS1, BRPF1, BRPF3, BRSK1, BRSK2,
BRWD1, BRWD3, BSCL2, BSDC1, BSG, BSN, BSN-DT, BSPRY, BST2, BSX, BTAF1, BTBD1, BTBD10, BTBD16, BTBD19, BTBD2, BTBD3, BTBD3-AS1, BTBD9, BTC, BTF3L4, BTG1, BTG2, BTG2-DT, BTK,
BTLA, BTN2A1, BTN2A2, BTN3A2, BTNL12P, BTNL9, BTRC, BUB1, BUB1B, BUB3, BUD13, BUD13-DT, BUD23, BUD31, BX284656.1, BX284656.2, BX284668.6, BX322234.2, BX322557.1, BX323046.1, BX470209.1, BX640514.1, BYSL, BZW1, BZW2,
C10orf143, C10orf71, C10orf88, C10orf95, C10orf95-AS1, C11orf21, C11orf24, C11orf52, C11orf68, C11orf71, C11orf91, C11orf96, C11orf98, C11orf98P3, C12orf42, C12orf43, C12orf56, C12orf57, C12orf60, C12orf71, C12orf74, C12orf75, C12orf76, C14orf180, C14orf93,
C15orf61, C15orf62, C16orf46, C16orf54, C16orf95, C16orf95-DT, C17orf100, C17orf113, C17orf75, C18orf15, C18orf32, C19orf12, C19orf25, C19orf38, C19orf44, C19orf47, C19orf48P, C19orf53, C19orf73, C19orf81, C1D, C1GALT1, C1GALT1C1, C1orf105, C1orf159,
C1orf167, C1orf174, C1orf198, C1orf21, C1orf210, C1orf35, C1orf50, C1orf74, C1QA, C1QBP, C1QL3, C1QTNF1, C1QTNF1-AS1, C1QTNF2, C1QTNF6, C1QTNF7-AS1, C1QTNF8, C1RL, C1S, C2, C20orf141, C20orf203, C20orf204, C20orf96, C21orf58,
C22orf46P, C2CD2, C2CD2L, C2CD3, C2CD4A, C2CD4C, C2CD5, C2orf15, C2orf42, C2orf69, C2orf76, C2orf92, C3, C3AR1, C3orf22, C3orf80, C3orf86P, C4BPB, C4orf33, C4orf36, C4orf50, C5, C5AR1, C5AR2, C5orf15,
C5orf22, C5orf24, C5orf34, C6, C6orf141, C6orf47, C6orf52, C6orf62, C6orf89, C7orf25, C8G, C8orf33, C8orf44, C8orf58, C8orf76, C9orf153, C9orf163, C9orf40, C9orf43, C9orf72, C9orf78, CA11, CA13, CA14, CA2,
CA6, CA8, CA9, CAAP1, CAB39, CAB39L, CABIN1, CABLES1, CABLES2, CABP1, CABP4, CABP7, CABP7-DT, CABYR, CACFD1, CACHD1, CACNA1A, CACNA1B-AS2, CACNA1D, CACNA1G, CACNA1I, CACNA2D1, CACNA2D2, CACNA2D4, CACNB2,
CACNB3, CACNB4, CACNG4, CACNG8, CACTIN, CACTIN-AS1, CACUL1, CACYBP, CAD, CADM1, CADM4, CADPS, CADPS2, CAGE1, CALCB, CALCOCO1, CALCOCO2, CALCP, CALCRL, CALD1, CALHM1, CALHM2, CALM1, CALM2, CALM3,
CALML4, CALML5, CALML6, CALN1, CALR, CALR3, CALY, CAMK1D, CAMK2B, CAMK2D, CAMK2G, CAMK2N1, CAMK2N2, CAMKK1, CAMKK2, CAMKMT, CAMKV, CAMLG, CAMP, CAMSAP1, CAMSAP3, CAMTA2, CAND1, CAND2, CANT1,
CANX, CAP1, CAP1P2, CAP2P1, CAPG, CAPN1, CAPN1-AS1, CAPN10, CAPN12, CAPN2, CAPN5, CAPN6, CAPN7, CAPNS1, CAPRIN1, CAPRIN2, CAPS, CAPS2, CAPZA1, CAPZA2, CARD10, CARD11-AS1, CARD14, CARD19, CARD8,
CARD9, CARF, CARHSP1, CARHSP1-DT, CARM1, CARMIL1, CARMIL2, CARNMT1, CARS2, CASC11, CASC2, CASC3, CASC9, CASK, CASKIN2, CASP10, CASP14, CASP3, CASP6, CASP8, CASP8AP2, CASP9, CASS4, CAST, CASTOR1,
CASTOR3P, CAT, CATIP, CATSPER2P1, CATSPERD, CATSPERG, CATSPERQ, CAV2-DT, CAVIN2, CAVIN3, CBFA2T2, CBFA2T3, CBFB, CBL, CBLIF, CBLL1, CBLN3, CBR1, CBR3-AS1, CBR4, CBX1, CBX3, CBX3P2, CBX5, CBX6,
CBX7, CBY1, CC2D1A, CC2D1B, CCAR1, CCAR2, CCDC102A, CCDC106, CCDC112, CCDC116, CCDC117, CCDC12, CCDC120, CCDC121, CCDC124, CCDC126, CCDC13, CCDC13-AS2, CCDC134, CCDC136, CCDC137, CCDC137P1, CCDC138, CCDC14, CCDC141,
CCDC142, CCDC144A, CCDC144CP, CCDC146, CCDC15, CCDC150, CCDC154, CCDC157, CCDC159, CCDC162P, CCDC163, CCDC169, CCDC169-SOHLH2, CCDC171, CCDC174, CCDC18, CCDC180, CCDC183, CCDC186, CCDC188, CCDC191, CCDC192, CCDC194, CCDC200, CCDC27,
CCDC28B, CCDC30, CCDC32, CCDC33, CCDC33-AS1, CCDC38, CCDC40, CCDC47, CCDC51, CCDC57, CCDC59, CCDC6, CCDC61, CCDC62, CCDC63, CCDC69, CCDC71L, CCDC77, CCDC78, CCDC82, CCDC83, CCDC85C, CCDC86, CCDC86P2, CCDC88A,
CCDC88B, CCDC88C, CCDC9, CCDC90B, CCDC91, CCDC92, CCDC92B, CCDC93, CCDC97, CCDC9B, CCER2, CCHCR1, CCL16, CCL17, CCL19, CCL2, CCL20, CCL24, CCL25, CCL3-AS1, CCL3L3, CCL4, CCL4L2, CCL5-AS1, CCM2

Factor: TCF4 (transcription factor 4)
